Organism: Drosophila melanogaster
Source: FlyBase gene groups

Unclassified agc kinases (AGC-U) (18):
- Akt (Akt kinase)
- CG32944 (uncharacterized protein)
- CG7156 (uncharacterized protein)
- dop (drop out)
- gek (genghis khan)
- Gprk1 (G protein-coupled receptor kinase 1)
- Gprk2 (G protein-coupled receptor kinase 2)
- gwl (greatwall)
- JIL-1 (JIL-1 kinase)
- Pdk1 (Phosphoinositide-dependent kinase 1)
- Pkn (Protein kinase N)
- Rok (Rho kinase)
- S6k (Ribosomal protein S6 kinase)
- S6kII (Ribosomal protein S6 kinase II)
- S6KL (S6 Kinase Like)
- sti (sticky)
- trc (tricornered)
- wts (warts)

Protein kinase a family (PKA) (4):
- Pka-C3 (Protein kinase, cAMP-dependent, catalytic subunit 3)
- Pka-C1 (Protein kinase, cAMP-dependent, catalytic subunit 1)
- Pka-C2 (Protein kinase, cAMP-dependent, catalytic subunit 2)
- CG12069 (uncharacterized protein)

Protein kinase c family (PKC) (5):
aPKC, Pkc53E, Pkcdelta, Pkc98E, inaC

Protein kinase g family (PKG) (3):
CG4839, for, Pkg21D

Gene group: Agc-kinases (AGC)
Identifier: FBgg0000231
Parent terms: subgroup of Protein kinases (PK)
Child terms with annotated genes: Unclassified agc kinases (AGC-U) (18); Protein kinase a family (PKA) (4); Protein kinase c family (PKC) (5); Protein kinase g family (PKG) (3)
